Organism: Drosophila melanogaster
Source: FlyEnrichr library KEGG 2019
Set type: genes taking part in a curated pathway

Genes (37):
- Akr1B (Aldo-keto reductase 1B)
- ARY (Aldo-keto reductase on Y)
- CG10467 (uncharacterized protein)
- CG10638 (uncharacterized protein)
- CG10863 (uncharacterized protein)
- CG10996 (uncharacterized protein)
- CG12766 (uncharacterized protein)
- CG32444 (uncharacterized protein)
- CG32445 (uncharacterized protein)
- CG4988 (uncharacterized protein)
- CG6083 (uncharacterized protein)
- CG7685 (uncharacterized protein)
- CG7997 (uncharacterized protein)
- CG9436 (uncharacterized protein)
- Ect3 (Ectoderm-expressed 3)
- G6P (Glucose-6-Phosphatase)
- Gal (beta galactosidase)
- Gale (UDP-galactose 4'-epimerase)
- Galt (Galactose-1-phosphate uridylyltransferase)
- Hex-A (Hexokinase A)
- Hex-C (Hexokinase C)
- Hex-t1 (Hexokinase testis 1)
- Hex-t2 (Hexokinase testis 2)
- Mal-A1 (Maltase A1)
- Mal-A2 (Maltase A2)
- Mal-A3 (Maltase A3)
- Mal-A4 (Maltase A4)
- Mal-A7 (Maltase A7)
- Mal-A8 (Maltase A8)
- Mal-B1 (Maltase B1)
- Mal-B2 (Maltase B2)
- Pfk (Phosphofructokinase)
- Pgm1 (Phosphoglucose mutase 1)
- Pgm2a (Phosphoglucomutase 2a)
- Pgm2b (Phosphoglucomutase 2b)
- tobi (target of brain insulin)
- UGP (UDP-glucose pyrophosphorylase)

Set: Galactose metabolism
